Organism: Homo sapiens
Source: Enrichr library lncHUB lncRNA Co-Expression
Set type: genes whose expression correlates most with the named gene across public RNA-seq samples
Resource: https://amp.pharm.mssm.edu/lnchub/

Genes (100):
ALMS1, ANKRD36B, ARHGEF38, BIRC6, BLTP1, C20orf144, CCDC144A, CDKL5, CSKMT, DDI2, DMXL1, ELK4, EPHA6, ERCC6L2, FAM111A, GOLGB1, GREB1, H4C16, HECTD4, HIVEP1, KIAA1210, KMT2C, LRRC9, MALT1, MGA,
OPHN1, OR11H1, OR11H12, OR14C36, OR1L4, OR1L6, OR2AK2, OR2L5, OR2L8, OR2T4, OR4F3, OR4M2, OR51A2, OR51A4, OR51A7, OR51B6, OR51C1, OR51F1, OR51F2, OR51G1, OR51G2, OR51L1, OR51M1, OR51S1, OR51T1,
OR52B6, OR52R1, OR5P2, PBOV1, PDE11A, POTEB, POTEB2, POTEB3, POTED, POTEF, POTEG, POTEH, POTEI, POTEJ, POTEM, RLN1, RYR2, SHPRH, SLC26A5, SLC30A4, SPATA31G1, STEAP2, STX17, TAS2R3, TAS2R31,
TBL1Y, TENM1, TNRC6B, TTC6, TUT7, USF3, USP9Y, UTRN, VPS13B, WDR93, ZBTB16, ZBTB20, ZFHX3, ZNF460, ZNF462, ZNF483, ZNF532, ZNF577, ZNF589, ZNF649, ZNF782, ZNF827, ZNF841, ZNF852, ZSCAN23

Gene list: LINC00901
